Organism: Escherichia coli K-12
Source: Gene Ontology annotations
Aspect: biological process
Evidence codes: IBA biological aspect of ancestor; IDA direct assay; IEA electronic annotation

Genes annotated directly (1):
- thrS (threonine--tRNA ligase): acts upstream of or within, IDA PMID:14690420; IDA PMID:330505 | involved in, IEA; IBA

GO term: threonyl-tRNA aminoacylation
The process of coupling threonine to threonyl-tRNA, catalyzed by threonyl-tRNA synthetase. The threonyl-tRNA synthetase is a class-II synthetase. The activated amino acid is transferred to the 3'-OH group of a threonine-accetping tRNA.
Identifier: GO:0006435
Parent terms: is a tRNA aminoacylation for protein translation
